Compound: WAY-312755
Species: Homo sapiens
Database: Probes & Drugs

Targets (4):
- HPGD (15-hydroxyprostaglandin dehydrogenase): biochemical pActivity 4.65
- ESR2 (estrogen receptor 2): biochemical pActivity 5.04
- AMPC: biochemical pActivity 6.2
- TSHR (thyroid stimulating hormone receptor): biochemical pActivity 5.3
